Disease: age related macular degeneration 13
Species: Xenopus laevis
Database: Alliance of Genome Resources disease annotations
Description: An age related macular degeneration conferred by heterozygous mutation in the CFI gene on chromosome 4q25.
Identifier: DOID:0110025
Synonyms: ARMD13
Parent terms: is a age related macular degeneration
Evidence codes: IEA electronic annotation

Associated genes (2):
- cfi.L (complement factor I L homeolog): implicated via orthology, IEA based on CFI (Hsa)
- cfi.S (complement factor I S homeolog): implicated via orthology, IEA based on CFI (Hsa)
